GOBP_POSITIVE_REGULATION_OF_SUBSTRATE_ADHESION_DEPENDENT_CELL_SPREADING
Homo sapiens, MSigDB 2026.2.Hs, GO biological process

positive regulation of substrate adhesion-dependent cell spreading

Exact source: GO:1900026

Members (40):
ABL1, APOA1, ARHGEF7, C1QBP, CALR, CARMIL1, CASS4, CDC42, CIB1, CRK, CRKL, CSPG5, DAB2, DOCK1, DOCK5, FERMT2, FGA, FGB, FGG, FLNA, GSK3A, GSK3B, HAS2, HPSE, HTN1,
ILK, MDK, MYADM, MYOC, NEDD9, NRP1, OLFM4, P4HB, RAC1, RAC3, RREB1, S100A10, TESK1, TRIOBP, UNC13D
